# absent red nucleus

Organism: Mus musculus
Source: Mouse Genome Informatics, Mammalian Phenotype annotations of single-gene genotypes

absence of the pale pink structure located in the tegmentum of the midbrain next to the substantia nigra and involved in motor coordination

Genes whose perturbation gives this phenotype (1):
- Pou4f1 (POU domain, class 4, transcription factor 1): Pou4f1<tm1Rsd>/Pou4f1<tm1Rsd> PMID:8955272

Identifier: MP:0012268
Synonyms: absent nucleus ruber; absent nucleus ruber tegmenti
Parent terms: is a abnormal red nucleus morphology
